Phenotype: chrorion micropyle
Species: Drosophila melanogaster
Database: FlyBase phenotype annotations (phenotypic class, or the anatomical structure affected)

Genes whose perturbation gives this phenotype (2):
- asun (asunder): asun<d93> (maternal effect) PMID:24333177
- brk (brinker): brk<3M> (somatic clone) PMID:24086079; brk<KO> (somatic clone) PMID:24086079; brk<CM> (somatic clone) PMID:24086079; 1 more
